low voltage-gated calcium channel activity
Homo sapiens, Gene Ontology annotations

Enables the transmembrane transfer of a calcium ion by a low voltage-gated channel. A low voltage-gated channel is a channel whose open state is dependent on low voltage across the membrane in which it is embedded.

Identifier: GO:0008332
Synonyms: low voltage gated calcium channel activity; low voltage-dependent calcium channel activity
Parent terms: is a voltage-gated calcium channel activity
Aspect: molecular function
Evidence codes: IDA direct assay; IEA electronic annotation; TAS traceable author statement

Genes annotated directly (2):
- CACNA1G (calcium voltage-gated channel subunit alpha1 G): enables, IDA PMID:21084288; IDA PMID:26456284; IDA PMID:26715324; IEA
- CACNA1H (calcium voltage-gated channel subunit alpha1 H): enables, TAS PMID:10861024; IDA PMID:21084288
